# phosphotransferase activity, for other substituted phosphate groups

Organism: Nakaseomyces glabratus CBS 138
Source: Gene Ontology annotations
Aspect: molecular function
Evidence codes: IEA electronic annotation

Catalysis of the transfer of a substituted phosphate group, other than diphosphate or nucleotidyl residues, from one compound (donor) to a another (acceptor).

Genes annotated directly: enables, IEA (6):
CAGL0C03069g, CAGL0K09570g, CAGL0C01727g, CAGL0G03157g, CAGL0L13068g, CAGL0I03784g

Further genes annotated to more specific terms (4):
- CAGL0E06138g
- CAGL0G01925g
- LAS21 (mannose-ethanolamine phosphotransferase LAS21)
- PGS1 (CDP-diacylglycerol--glycerol-3-phosphate 3-phosphatidyltransferase)

Identifier: GO:0016780
Parent terms: is a transferase activity, transferring phosphorus-containing groups
Child terms with annotated genes: holo-[acyl-carrier-protein] synthase activity (1); CDP-alcohol phosphatidyltransferase activity (1); phosphatidyltransferase activity (1); mannose-ethanolamine phosphotransferase activity (1)
